microRNA set: hair follicle placode formation (GO:0060789)
Species: Rattus norvegicus
Database: miEAA, GO Annotations indirect mature

microRNAs (1):
rno-miR-200a-3p
